# epilepsy, temporal lobe;

Organism: Homo sapiens
Source: Harmonizome dataset GAD Gene-Disease Associations
Set type: disease
Association: gene-disease associations curated from genetic association studies
Measurement: genetic association by data aggregation from genome-wide association and other genetic association studies

Genes (8):
- IL1RN (interleukin 1 receptor antagonist)
- PDYN (prodynorphin)
- IL1A (interleukin 1 alpha)
- APOE (apolipoprotein E)
- GABBR2 (gamma-aminobutyric acid type B receptor subunit 2)
- PRNP (prion protein (Kanno blood group))
- IL1B (interleukin 1 beta)
- GABBR1 (gamma-aminobutyric acid type B receptor subunit 1)
